Gene list: Neuroblastoma SK-N-BE BTO:0002696 3h P003959-1
Species: Homo sapiens
Database: Enrichr library ProteomicsDB 2020
Set type: proteins with high abundance in a cell line or tissue by mass spectrometry
Resource: https://www.proteomicsdb.org/

Genes (344):
ABCA3, ABCB1, ABCB6, ABI2, ACE, ACO2, ADAT1, ALG3, ALKBH2, ALKBH8, ALYREF, ANK2, AP4E1, ARHGAP39, ARHGDIA, ARL6, ARVCF, AS3MT, ASF1A, ATL1, ATP1A3, ATP6V0A1, ATP6V0C, ATP6V1D, ATP6V1E1,
B3GALT6, BAG6, BARD1, BCOR, BIRC2, BRMS1, BZW2, CACNA2D1, CADM1, CAMSAP2, CASZ1, CBFA2T2, CCDC126, CCNT2, CD276, CDC26, CDK1, CDR2L, CEP41, CEP44, CERS2, CHGB, CHLSN, CHN1, CKS2,
CMC2, CNIH4, CNOT7, CNTN1, CORO2A, COX6A1, CPNE8, CRELD1, CRMP1, CYB561, CYB5A, DCLK1, DDC, DDX39A, DEGS1, DHX9, DIABLO, DNAJA3, DNAJB5, DNAJC6, DNM3, DPY19L1, DPYSL2, DUSP12, DYNC1LI1,
EIF2S3, EIF3B, EIF4A2, EIF4E, ELMOD2, EMC9, EML4, ENO2, EPC1, EPM2AIP1, ERGIC2, EVI5, F2, FAAP100, FAM50A, FARSA, FBXL12, FBXL15, FBXO11, FBXO22, FBXO30, FBXO45, FBXW11, FCER1G, FECH,
FKBP3, FSCN1, FSD1, GAB1, GABARAP, GAL, GAP43, GCFC2, GDAP1, GDI1, GDPD1, GNAO1, GNB2, GNG4, GNPDA1, GPAM, GPBP1, GPC6, GPSM1, GPX7, GRAMD4, GTF2IRD1, GTF3C6, H4C9, HABP4,
HDAC2, HINT1, HMBS, HMGB1, HNRNPD, HNRNPDL, HNRNPH1, HNRNPH3, HNRNPLL, HSD17B11, IFT172, IFT57, ILF2, IMPDH1, INA, ISOC1, ITGA1, ITGB8, KATNAL1, KDELR1, KDM6A, KHDRBS3, KIF5C, KLC2, L1CAM,
LARP6, LATS1, LIMCH1, LIN28B, LIN37, LMTK2, LPIN1, LRRC14, LSM5, LTN1, LYSMD1, LYST, MAOA, MAP1A, MAP1B, MAPK1IP1L, MAPK8IP3, MAPT, MARCHF5, MATR3, MBD4, MCM4, MCM7, MCM8, METAP2,
MFN1, MRPL55, MTCH2, MTMR2, MTNAP1, MTPN, MTRF1L, MTX1, MYEF2, MYO1B, NAA20, NANP, NAP1L5, NAPB, NCAM1, NCAPD3, NDEL1, NDUFA6, NDUFAB1, NECAP1, NEDD8, NEFL, NEFM, NGLY1, NIPA2,
NPM3, NRCAM, NUDT5, OCRL, OGDHL, OGFOD1, OSBPL3, OXNAD1, PAK2, PAM, PANX1, PCGF3, PCGF6, PCNX3, PDLIM3, PDLIM5, PEX16, PHF12, PHF21A, PIN1, PLAT, PLCB4, PLD3, PLXNA2, POLE2,
POLI, POLR2H, PPP1R9A, PRC1, PRCP, PREPL, PTMS, PTS, PUM1, QSOX2, RAB2B, RAB39A, RAB3A, RAB3C, RAD23B, RANGAP1, RBP1, RBSN, REST, RGL2, RHOB, RNF14, RNF168, RNF220, RNF7,
ROBO1, ROMO1, RPL17, RPL30, RPS27A, RPS8, RUFY3, RUNDC1, RUSC1, SCG2, SENP6, SEPTIN2, SERPINC1, SEZ6L2, SF3B5, SFXN3, SGTA, SIGMAR1, SIK2, SLC39A6, SLC6A6, SLC7A2, SLC7A6, SNAP47, SNRPD3,
SNX14, SNX24, SNX3, SPC24, SPC25, SPCS1, SQLE, SREBF2, SRP72, SRSF1, SSRP1, STARD13, STON2, STRA6, SUN1, SYNCRIP, SYNM, SYNPO2, SYT1, TBX3, TEAD1, TFPI2, THUMPD3, THY1, TIMP3,
TMEM184C, TMEM205, TMEM38B, TMEM43, TMEM87A, TMEM9, TMOD1, TMT1A, TNRC18, TNRC6C, TPCN1, TPT1, TRERF1, TRIM4, TTC21B, TTC28, TTC5, TUBB2A, TUBB2B, TUBB3, UAP1L1, UBE2L3, UBE2T, UCHL1, UFSP2,
ULK3, UQCRFS1, USP1, USP40, VARS1, VASN, VGF, VHL, VPS26B, VPS54, WASF1, WASL, XPR1, YIF1A, ZBTB2, ZC3HAV1L, ZHX1, ZMYM1, ZMYND11
